Phenotype: chemical compound accumulation: decreased (cholesterol)
Species: Saccharomyces cerevisiae S288C
Database: Saccharomyces Genome Database phenotype annotations
Parent terms: is a chemical compound accumulation: decreased

Genes whose perturbation gives this phenotype (4):
- AUS1 (ATP-binding cassette sterol transporter AUS1): null, classical genetics, reduced uptake of exogenous cholesterol PMID:12077145; null, classical genetics, anaerobic, five times less cholesterol uptake under anaerobiosis than wild-type PMID:31830308
- UPC2 (Upc2p): null, classical genetics, reduced uptake of exogenous cholesterol PMID:12077145
- PDR11 (ATP-binding cassette multidrug transporter PDR11): null, classical genetics, reduced uptake of exogenous cholesterol PMID:12077145
- DAN1 (Dan1p): null, classical genetics, reduced uptake of exogenous cholesterol PMID:12077145
